DNA Damage Response (GO:0006974)
Homo sapiens, Enrichr library GO Biological Process 2026

Set type: genes annotated to a Gene Ontology biological process
Resource: http://www.geneontology.org/

Genes (464):
RAD17 BACH1 FBXO31 NABP2 UBQLN4 EPHA2 REXO4 FH PLK5 NEDD4 RECQL TFDP3 FBXO5 TRADD ZRANB3 UBE2T YY1 SLX1A FBXW7 EP400 POLH CSNK2A1 DDX11 USP45 XRCC2
BRAT1 SETX POLK KMT5C PRKCD ALKBH1 CDK1 BCL3 PLK3 MAPK12 TP73 PARP2 CTPS1 MSH2 BCL2A1 MRNIP UBA7 PARP1 SHPRH MEN1 CHRNA4 USP16 BCL2L1 PPP4R3A RFWD3
NFATC2 DDB1 SLFN11 RPS3 ZDHHC20 ERCC8 POLE3 GRB2 DDIT3 MAD2L2 MCM7 ERCC6L2 MACROD2 STK38 OGG1 ASH2L MCM10 CBX1 SETD7 PSMA4 MTREX APLF SHLD1 PIDD1 DTL
GNB1L RAD51B CASP2 WDHD1 BCLAF1 MAPK15 CASP9 PSMB4 E2F1 FANCL H2AX RRM2 MCL1 PPP1R15A ERCC6 SAMHD1 USP47 RAD51C BLM CIB1 WAC ZNF668 PAK1 SMARCAL1 TOPBP1
SLF2 FMR1 PARK7 UBE2V1 SPDYA UBE2N HLTF PSMB1 BCL2L10 UFL1 CENPS PNKP UVRAG ZC3H12A TANK MUTYH FBH1 FANCG TLK2 RRM1 APBB1 RAD51 INO80 FMN2 XIAP
NKX3-1 LYN DOT1L WNT1 PML UIMC1 KAT5 UHRF1 NEK4 ALKBH8 PSMA1 PSMA7 TAOK2 ATR MRE11 PAXX XPA BOK ALKBH7 VRK1 HDAC3 FOXO1 METTL3 UBE2NL PSMB7
PRAP1 ALKBH3 CBX5 PSMA2 BKGD DELE1 TREX1 FOXP1 FAN1 TP63 CTLA4 MLST8 IER3 BIRC3 BRCA1 BCL6 FBXO6 PRMT1 BCL2 POLQ PSMA3 MUS81 USP51 TAOK3 CHEK1
HPF1 POLE2 HDGFL2 SMC5 TAOK1 HERC2 UACA CCND1 WNK1 ZBTB1 BRCC3 POLA1 BOD1L1 ZBTB4 RPA3 NRBP2 SUV39H1 FANCF SUSD6 MDC1 TRAF5 AIM2 PSMB5 RNF168 UBE2U
MYC BCL2L2 NUPR2 RECQL5 NME3 HROB APC PSME4 NABP1 MBD4 RAD18 SLF1 ZDHHC16 RBBP6 MNDA FLYWCH1 CDKN2AIP ERCC1 RAD54L PHF1 SPINDOC MNAT1 RNF8 PSMA5 BRCA2
TIGAR SMARCA5 TRAF2 WDR76 GNL1 USP28 PWWP3A YAP1 DCUN1D5 PPP4R3B KIN BAK1 RPTOR HTRA2 XRCC5 EXO1 CGAS FANCA NIPBL UBE2V2 TAF1 RMI2 WNK3 MCM8 ASF1A
DTX3L VRK3 UBE2B DCPH1 ERCC6L BATF VRK2 RAD50 FAAP20 MAPKAPK2 BABAM2 BABAM1 MACROD1 CDK2 XPC MSH6 TRAIP HIC1 NRBP1 RBX1 MAPK14 FNIP2 BRD4 IRF3 RAD9A
CHCHD6 ZNF432 PCLAF PSMB6 BID MGMT MSH3 FANCC MAP2K6 TOP2A ETAA1 TAF9 DGCR8 NSMCE3 MACROH2A1 TRIM28 NFAT5 RPA4 RNF169 RTEL1 MAP3K7 FEN1 CUL4A MOAP1 CDKN1A
ABL1 XRCC3 BIRC2 RFC2 RASSF1 DYRK2 TREX2 LIG1 IKBKE CSNK1E CUL4B SHLD3 DDB2 TNFRSF1B ZBTB40 RAD1 CEP63 NSMCE4A TIMELESS MORC2 PIAS1 GTF2H1 ATRIP ERCC3 PRKDC
UBA1 TOPORS USP10 INIP TDP1 NRDE2 GFI1 CHEK2 CDK3 VCPIP1 BRIP1 MAPK3 USP3 TTF2 SPRTN APEX1 PSEN1 ACER2 UBR5 RPA1 BAX GTF2H3 UBA6 METTL14 CIDEB
SPIDR KDM1A PSMA6 SMC6 MCM9 STK11 PPP1CA CBX3 UPF1 WRN VAV3 TRRAP STXBP4 KMT5B IGHMBP2 WDR48 ERCC4 ZNF385A RAD51D ING2 IRF7 PAXIP1 ATF2 BRSK1 TTC5
SUMO1 ATM AKTIP POLI RAD51AP1 EID3 PSMB2 RBBP5 TRIP12 BCL2L11 HMCES RFC3 SLX4 POLB MSL2 UBE2A SIRT7 MAPT SIRT4 RIPK1 NPAS2 SIRT1 NPM1 HELB TOP3A
RFC4 RIF1 TP53 ZBTB38 CCDC13 PARP4 TOP3B RRM2B TP53BP1 TNFRSF1A NSMCE1 ADPRS POLD1 FBXO45 PSMB3 MASTL ANKLE1 OARD1 CRADD PHF13 INTS3 NCOA6 HINFP RECQL4 RAD9B
CSNK2A2 CRY1 ENDOG HUS1 PPP4R3C TNF SFN BARD1 FAM111A NBN PCNA IKBKG VCP CIP2A BBC3 TICRR SMC1A BTG2 GADD45A RUVBL2 UBE2E2 ATAD3A WNK2 BAZ1B SHLD2
GTF2H4 EP300 CHD1L NUDT1 SMG1 WDR33 RBM24 CRIP1 CCNK RFC5 MTOR OTUB1 NOP53 MICA
